Curated gene-disease associations, DisGeNET
Organism: Homo sapiens

Hereditary factor X deficiency disease: F10
Hereditary fructose intolerance syndrome: ALDOB
Hereditary gingival fibromatosis: SOS1, GINGF2, REST
Hereditary liability to pressure palsies: PMP22
Hereditary motor and sensory neuropathy with optic atrophy (disorder): MFN2, SLC25A46
Hereditary nephritis: COL4A3, MYH9
Hereditary orotic aciduria: UMPS
Hereditary orotic aciduria, type 1: UMPS
Hereditary pyropoikilocytosis: SPTA1
Hereditary site-specific ovarian cancer syndrome: BRCA1, BRCA2
Hereditary spastic paralysis, infantile onset ascending: ALS2
Heredodegenerative Disorders, Nervous System: FTL, NGB, CYGB
Hernia, Inguinal: TGFBR2
Herpes Simplex Infections: NECTIN1, NECTIN2
Herpesviridae Infections: NECTIN1, SCN8A, SCN9A
Heterotaxy, Visceral, 5, Autosomal: NODAL, ZIC3
Heterotopia, Periventricular, Autosomal Recessive: ARFGEF2, DCHS1, FAT4
Heterotopia, Periventricular, Ehlers-Danlos Variant: FLNA
Heterotopic Ossification: GNAS, CBFB
Hexadactyly: SPINT2
Hexosaminidase A Deficiency, Adult Type: HEXA
Hexosaminidase alpha-Subunit Deficiency (Variant B): HEXA
Hibernoma: PTEN, BAP1
Hidradenitis suppurativa, familial: NCSTN, PSEN1, PSENEN
High altitude pulmonary edema: GUCY1A1
High altitude pulmonary hypertension: GUCY1A1
High molecular weight kininogen deficiency: KNG1
Highly arched eyebrow: ACTG1
Hirschsprung Disease, Cardiac Defects, and Autonomic Dysfunction: ECE1
Hirschsprung disease ganglioneuroblastoma: PHOX2B
Hirsutism: POMC
Histidinemia: HAL
Histidinuria renal tubular defect: HAL
Histiocytoid Cardiomyopathy: CYTB, NDUFB11
Histiocytoma, Angiomatoid Fibrous: CREB1
Histiocytoma, Benign Fibrous: AKT1, MMP21
Histiocytosis: SLC29A3
Histiocytosis with joint contractures and sensorineural deafness: SLC29A3
Histiocytosis, Langerhans-Cell: BRAF
Holocarboxylase Synthetase Deficiency: HLCS
